# cortical cytoskeleton (GO:0030863)

Organism: Mus musculus
Source: miEAA, GO Annotations indirect mature

microRNAs (77):
mmu-let-7b-5p mmu-miR-101c mmu-miR-10a-5p mmu-miR-10b-5p mmu-miR-1195 mmu-miR-1199-5p mmu-miR-124-3p mmu-miR-1264-3p mmu-miR-126a-5p mmu-miR-129-1-3p mmu-miR-129-2-3p mmu-miR-129-5p mmu-miR-136-5p mmu-miR-144-3p mmu-miR-145a-5p mmu-miR-146a-5p mmu-miR-155-5p mmu-miR-15a-5p mmu-miR-181a-5p mmu-miR-1843a-5p mmu-miR-1896 mmu-miR-190a-5p mmu-miR-1954 mmu-miR-1971 mmu-miR-1981-5p
mmu-miR-19b-3p mmu-miR-210-3p mmu-miR-23b-3p mmu-miR-24-3p mmu-miR-26a-5p mmu-miR-290a-5p mmu-miR-292a-5p mmu-miR-298-5p mmu-miR-3064-5p mmu-miR-3074-5p mmu-miR-3085-3p mmu-miR-3089-5p mmu-miR-30e-5p mmu-miR-329-3p mmu-miR-339-5p mmu-miR-3474 mmu-miR-34a-5p mmu-miR-34b-5p mmu-miR-34c-5p mmu-miR-362-3p mmu-miR-363-5p mmu-miR-376c-3p mmu-miR-377-3p mmu-miR-383-5p mmu-miR-425-5p
mmu-miR-449a-5p mmu-miR-449b mmu-miR-449c-5p mmu-miR-466f-3p mmu-miR-466i-3p mmu-miR-466m-3p mmu-miR-466o-3p mmu-miR-467f mmu-miR-505-5p mmu-miR-5101 mmu-miR-541-5p mmu-miR-546 mmu-miR-568 mmu-miR-669f-3p mmu-miR-677-5p mmu-miR-691 mmu-miR-696 mmu-miR-706 mmu-miR-709 mmu-miR-741-3p mmu-miR-758-3p mmu-miR-764-3p mmu-miR-875-3p mmu-miR-875-5p mmu-miR-883a-3p
mmu-miR-883b-3p mmu-miR-9-5p
